Organism: Mus musculus
Source: Alliance of Genome Resources curated wild-type expression
Aspect: anatomical structure

Genes expressed here (117):
- Abtb2 (ankyrin repeat and BTB domain containing 2): (TS23, RNA in situ) PMID:21267068
- Acot6 (acyl-CoA thioesterase 6): (TS23, RNA in situ) PMID:21267068
- Bcl9l (B cell CLL/lymphoma 9-like): (TS23, RNA in situ) PMID:21267068
- Btbd3 (BTB domain containing 3): (TS23, RNA in situ) PMID:21267068
- Camkv (CaM kinase-like vesicle-associated): (TS23, RNA in situ) PMID:21267068
- Ccn2 (cellular communication network factor 2): (TS23, RNA in situ) PMID:21267068
- Chad (chondroadherin): (TS23, RNA in situ) PMID:21267068
- Clcn2 (chloride channel, voltage-sensitive 2): (TS23, RNA in situ) PMID:21267068
- Cmtm5 (CKLF-like MARVEL transmembrane domain containing 5): (TS23, RNA in situ) PMID:21267068
- Col10a1 (collagen, type X, alpha 1): (TS23, RNA in situ) PMID:21267068
- Col27a1 (collagen, type XXVII, alpha 1): (TS23, RNA in situ) PMID:21267068
- Col2a1 (collagen, type II, alpha 1): (TS23, RNA in situ) PMID:21267068
- Col4a6 (collagen, type IV, alpha 6): (TS23, RNA in situ) PMID:21267068
- Col9a1 (collagen, type IX, alpha 1): (TS23, RNA in situ) PMID:21267068
- Creb5 (cAMP responsive element binding protein 5): (TS23, RNA in situ) PMID:21267068
- Crispld1 (cysteine-rich secretory protein LCCL domain containing 1): (TS23, RNA in situ) PMID:21267068
- Cspg4 (chondroitin sulfate proteoglycan 4): (TS23, RNA in situ) PMID:21267068
- Cthrc1 (collagen triple helix repeat containing 1): (TS23, RNA in situ) PMID:21267068
- Cytl1 (cytokine-like 1): (TS23, RNA in situ) PMID:21267068
- Daam2 (dishevelled associated activator of morphogenesis 2): (TS23, RNA in situ) PMID:21267068
- Dbx2 (developing brain homeobox 2): (TS23, RNA in situ) PMID:21267068
- Disp1 (dispatched RND transporter family member 1): (TS23, RNA in situ) PMID:21267068
- Efnb1 (ephrin B1): (TS23, RNA in situ) PMID:21267068
- Egfr (epidermal growth factor receptor): (TS23, RNA in situ) PMID:21267068
- Eme1 (essential meiotic structure-specific endonuclease 1): (TS23, RNA in situ) PMID:21267068
- Emx2 (empty spiracles homeobox 2): (TS23, RNA in situ) PMID:21267068
- Enpp2 (ectonucleotide pyrophosphatase/phosphodiesterase 2): (TS23, RNA in situ) PMID:21267068
- Epha7 (Eph receptor A7): (TS23, RNA in situ) PMID:21267068
- Erg (ETS transcription factor): (TS23, RNA in situ) PMID:21267068
- Esx1 (extraembryonic, spermatogenesis, homeobox 1): (TS23, RNA in situ) PMID:21267068
- Fbln2 (fibulin 2): (TS23, RNA in situ) PMID:21267068
- Fgfrl1 (fibroblast growth factor receptor-like 1): (TS23, RNA in situ) PMID:21267068
- Fibin (fin bud initiation factor homolog (zebrafish)): (TS23, RNA in situ) PMID:21267068
- Fkbp9 (FK506 binding protein 9): (TS23, RNA in situ) PMID:21267068
- Flnb (filamin, beta): (TS23, RNA in situ) PMID:21267068
- Fmod (fibromodulin): (TS23, RNA in situ) PMID:21267068
- Foxc2 (forkhead box C2): (TS23, RNA in situ) PMID:21267068
- Foxf2 (forkhead box F2): (TS23, RNA in situ) PMID:21267068
- Foxp2 (forkhead box P2): (TS23, RNA in situ) PMID:21267068
- Foxq1 (forkhead box Q1): (TS23, RNA in situ) PMID:21267068
- Fry (FRY microtubule binding protein): (TS23, RNA in situ) PMID:21267068
- Fzd9 (frizzled class receptor 9): (TS23, RNA in situ) PMID:21267068
- Gale (galactose-4-epimerase, UDP): (TS23, RNA in situ) PMID:21267068
- Gli1 (GLI-Kruppel family member GLI1): (TS23, RNA in situ) PMID:21267068
- Gli3 (GLI-Kruppel family member GLI3): (TS23, RNA in situ) PMID:21267068
- Gm5648 (predicted pseudogene 5648): (TS23, RNA in situ) PMID:21267068
- Grin2a (glutamate receptor, ionotropic, NMDA2A (epsilon 1)): (TS23, RNA in situ) PMID:21267068
- Grin3a (glutamate receptor ionotropic, NMDA3A): (TS23, RNA in situ) PMID:21267068
- H2-T22 (histocompatibility 2, T region locus 22): (TS23, RNA in situ) PMID:21267068
- Hand2 (heart and neural crest derivatives expressed 2): (TS23, RNA in situ) PMID:21267068
- Haus4 (HAUS augmin-like complex, subunit 4): (TS23, RNA in situ) PMID:21267068
- Hes1 (hes family bHLH transcription factor 1): (TS23, RNA in situ) PMID:21267068
- Hmga2 (high mobility group AT-hook 2): (TS23, RNA in situ) PMID:21267068
- Hoxa13 (homeobox A13): (TS23, RNA in situ) PMID:21267068
- Hs6st2 (heparan sulfate 6-O-sulfotransferase 2): (TS23, RNA in situ) PMID:21267068
- Hsd17b4 (hydroxysteroid (17-beta) dehydrogenase 4): (TS23, RNA in situ) PMID:21267068
- Ier5l (immediate early response 5-like): (TS23, RNA in situ) PMID:21267068
- Ihh (Indian hedgehog): (TS23, RNA in situ) PMID:21267068
- Irx1 (Iroquois homeobox 1): (TS23, RNA in situ) PMID:21267068
- Ism1 (isthmin 1, angiogenesis inhibitor): (TS23, RNA in situ) PMID:21267068
- Itgb8 (integrin beta 8): (TS23, RNA in situ) PMID:21267068
- Jdp2 (Jun dimerization protein 2): (TS23, RNA in situ) PMID:21267068
- Kcnmb1 (potassium large conductance calcium-activated channel, subfamily M, beta member 1): (TS23, RNA in situ) PMID:21267068
- Kcnmb4 (potassium large conductance calcium-activated channel, subfamily M, beta member 4): (TS23, RNA in situ) PMID:21267068
- Matn3 (matrilin 3): (TS23, RNA in situ) PMID:21267068
- Mef2c (myocyte enhancer factor 2C): (TS23, RNA in situ) PMID:21267068
- Mia (MIA SH3 domain containing): (TS23, RNA in situ) PMID:21267068
- Mir140 (microRNA 140): (TS23, RNA in situ) PMID:21267068
- Mir292 (microRNA 292): (TS23, RNA in situ) PMID:21267068
- Mir34b (microRNA 34b): (TS23, RNA in situ) PMID:21267068
- Mycl (Mycl proto-oncogene, bHLH transcription factor): (TS23, RNA in situ) PMID:21267068
- Nans (N-acetylneuraminic acid synthase (sialic acid synthase)): (TS23, RNA in situ) PMID:21267068
- Ncmap (noncompact myelin associated protein): (TS23, RNA in situ) PMID:21267068
- Nog (noggin): (TS23, RNA in situ) PMID:21267068
- Osr1 (odd-skipped related transcription factor 1): (TS23, RNA in situ) PMID:21267068
- Pamr1 (peptidase domain containing associated with muscle regeneration 1): (TS23, RNA in situ) PMID:21267068
- Pcdh11x (protocadherin 11 X-linked): (TS23, RNA in situ) PMID:21267068
- Pcsk6 (proprotein convertase subtilisin/kexin type 6): (TS23, RNA in situ) PMID:21267068
- Pdzrn4 (PDZ domain containing RING finger 4): (TS23, RNA in situ) PMID:21267068
- Phf14 (PHD finger protein 14): (TS23, RNA in situ) PMID:21267068
- Plcg2 (phospholipase C, gamma 2): (TS23, RNA in situ) PMID:21267068
- Por (cytochrome p450 oxidoreductase): (TS23, RNA in situ) PMID:21267068
- Pou3f3 (POU domain, class 3, transcription factor 3): (TS23, RNA in situ) PMID:21267068
- Prickle1 (prickle planar cell polarity protein 1): (TS23, RNA in situ) PMID:21267068
- Ptch1 (patched 1): (TS23, RNA in situ) PMID:21267068
- Pth1r (parathyroid hormone 1 receptor): (TS23, RNA in situ) PMID:21267068
- Rimklb (ribosomal modification protein rimK-like family member B): (TS23, RNA in situ) PMID:21267068
- Robo1 (roundabout guidance receptor 1): (TS23, RNA in situ) PMID:21267068
- Runx1 (runt related transcription factor 1): (TS23, RNA in situ) PMID:21267068
- Runx2 (runt related transcription factor 2): (TS23, RNA in situ) PMID:21267068
- Runx3 (runt related transcription factor 3): (TS23, RNA in situ) PMID:21267068
- Scrg1 (scrapie responsive gene 1): (TS23, RNA in situ) PMID:21267068
- Scx (scleraxis scleraxis bHLH transcription factor): (TS23, RNA in situ) PMID:21267068
- Serinc5 (serine incorporator 5): (TS23, RNA in situ) PMID:21267068
- Serpine2 (serine (or cysteine) peptidase inhibitor, clade E, member 2): (TS23, RNA in situ) PMID:21267068
- Slc27a1 (solute carrier family 27 (fatty acid transporter), member 1): (TS23, RNA in situ) PMID:21267068
- Slc29a1 (solute carrier family 29 (nucleoside transporters), member 1): (TS23, RNA in situ) PMID:21267068
- Slc35e3 (solute carrier family 35, member E3): (TS23, RNA in situ) PMID:21267068
- Slc38a2 (solute carrier family 38, member 2): (TS23, RNA in situ) PMID:21267068
- Slc44a1 (solute carrier family 44, member 1): (TS23, RNA in situ) PMID:21267068
- Smoc1 (SPARC related modular calcium binding 1): (TS23, RNA in situ) PMID:21267068
- Sorbs2 (sorbin and SH3 domain containing 2): (TS23, RNA in situ) PMID:21267068
- Sox4 (SRY (sex determining region Y)-box 4): (TS23, RNA in situ) PMID:21267068
- Stard3nl (STARD3 N-terminal like): (TS23, RNA in situ) PMID:21267068
- Stat3 (signal transducer and activator of transcription 3): (TS23, RNA in situ) PMID:21267068
- Supt16 (SPT16, facilitates chromatin remodeling subunit): (TS23, RNA in situ) PMID:21267068
- Tcf7l2 (transcription factor 7 like 2, T cell specific, HMG box): (TS23, RNA in situ) PMID:21267068
- Tgfbi (transforming growth factor, beta induced): (TS23, RNA in situ) PMID:21267068
- Tle2 (transducin-like enhancer of split 2): (TS23, RNA in situ) PMID:21267068
- Tnmd (tenomodulin): (TS23, RNA in situ) PMID:21267068
- Tox (thymocyte selection-associated high mobility group box): (TS23, RNA in situ) PMID:21267068
- Trmt10c (tRNA methyltransferase 10C, mitochondrial RNase P subunit): (TS23, RNA in situ) PMID:21267068
- Uhrf1 (ubiquitin-like, containing PHD and RING finger domains, 1): (TS23, RNA in situ) PMID:21267068
- Wwp2 (WW domain containing E3 ubiquitin protein ligase 2): (TS23, RNA in situ) PMID:21267068
- Zc3h18 (zinc finger CCCH-type containing 18): (TS23, RNA in situ) PMID:21267068
- Zc3h7a (zinc finger CCCH type containing 7 A): (TS23, RNA in situ) PMID:21267068
- Zfp469 (zinc finger protein 469): (TS23, RNA in situ) PMID:21267068

Structure: hindlimb digit 1 phalanx
Identifier: EMAPA:19124
Parent terms: is a hindlimb phalanx; part of hindlimb digit 1
